response to fungus
Drosophila melanogaster, Gene Ontology annotations

Any process that results in a change in state or activity of a cell or an organism (in terms of movement, secretion, enzyme production, gene expression, etc.) as a result of a stimulus from a fungus.

Identifier: GO:0009620
Synonyms: response to fungi
Parent terms: is a response to other organism
Child terms with annotated genes: response to molecule of fungal origin (1); defense response to fungus (50)
Aspect: biological process
Evidence codes: HEP high-throughput expression pattern; IEP expression pattern; TAS traceable author statement

Genes annotated directly (14):
- Tsf1 (Transferrin 1): involved in, HEP PMID:15556270
- Tep4 (Thioester-containing protein 4): involved in, HEP PMID:15556270
- Phm (Peptidylglycine-alpha-hydroxylating monooxygenase): involved in, HEP PMID:15556270
- GNBP-like3 (GNBP-like 3): involved in, HEP PMID:15556270; IEP PMID:38175756
- Fer1HCH (Ferritin 1 heavy chain homologue): involved in, HEP PMID:15556270
- nec (necrotic): involved in, HEP PMID:15556270
- tub (tube): involved in, TAS PMID:11104525
- Sp212 (Serine-peptidase 212): involved in, IEP PMID:17650329
- SPE (Spatzle-Processing Enzyme): involved in, HEP PMID:15556270
- CG9372 (uncharacterized protein): involved in, HEP PMID:15556270
- Spn88Eb (Serpin 88Eb): involved in, HEP PMID:15556270
- Fer2LCH (Ferritin 2 light chain homologue): involved in, HEP PMID:15556270
- MP1 (Melanization Protease 1): involved in, HEP PMID:15556270
- Obp99c (Odorant-binding protein 99c): involved in, HEP PMID:15556270

Further genes annotated to more specific terms (48):
- Spn27A (Serpin 27A)
- Tl (Toll)
- CG3700 (uncharacterized protein)
- Charon (charon)
- teq (Tequila)
- Bbd (Bombardier)
- p38a (p38a MAP kinase)
- Mcr (Macroglobulin complement-related)
- BomS1 (Bomanin Short 1)
- psh (persephone)
- BaraA2 (Baramicin A2)
- Coq2 (Coenzyme Q biosynthesis protein 2)
- CtsK1 (Cathepsin K1)
- BaraA1 (Baramicin A1)
- sphe (spheroide)
- Dif (Dorsal-related immunity factor)
- PPO1 (Prophenoloxidase 1)
- CalpA (Calpain-A)
- modSP (modular serine protease)
- PPO2 (Prophenoloxidase 2)
- CG30371 (uncharacterized protein)
- CG15293 (uncharacterized protein)
- Hsf (Heat shock factor)
- spz (spatzle)
- Myd88 (Myd88)
- spirit (Serine Protease Immune Response Integrator)
- Drs (Drosomycin)
- sphinx1 (sphinx1)
- Drsl5 (Drosomycin-like 5)
- GNBP3 (Gram-negative bacteria binding protein 3)
- CG1299 (uncharacterized protein)
- pll (pelle)
- Dso2 (Daisho2)
- Dso1 (Daisho1)
- CG30375 (uncharacterized protein)
- sphinx2 (sphinx2)
- grass (Gram-positive Specific Serine protease)
- Drsl3 (Drosomycin-like 3)
- Hsp27 (Heat shock protein 27)
- Drsl1 (Drosomycin-like 1)
- Drsl2 (Drosomycin-like 2)
- Drsl6 (Drosomycin-like 6)
- Drsl4 (Drosomycin-like 4)
- CG4927 (uncharacterized protein)
- Hayan (hayan)
- Mtk (Metchnikowin)
- p38b (p38b MAP kinase)
- Tehao (tehao)
